# ZNF346 (zinc finger protein 346)

Organism: Homo sapiens
Source: ChEA3 tissue library, brain
Content: genes co-expressed with the factor in samples of this tissue

Co-expressed genes (300):
LRRIQ4, RAC1P9, ENTHD1, RP11-420B22.2, RP4-730K3.3, EPO, AC016831.3, NRN1L, ZNF343, PIP5K1P1, PFN1P3, SEPHS1P1, TFAMP2, SMARCE1P6, STH, RP11-87N3.6, FNDC8, CCT8L1P, NDUFB8P2, ARHGAP8, RHOQP2, RP11-119H12.5, ITPRIPL1, POM121L7P, EEF1DP2,
RP11-454F8.2, C8A, LY9, CSRP2, CTB-167G5.6, HLA-L, NF1P7, PLCE1, HMGXB4, RP11-613F22.6, SHMT1P1, OR7D2, RPS3AP9, TRPV5, XRN2, CHD7, MT4, PPIL4, NASP, ADSL, CHP2, ACTP1, ATP5PBP5, HS6ST1P1, CLEC2D,
RPA2P3, RP11-1221G12.2, MAD2L1BP, HIKESHI, AC008522.1, POLR1C, TCF23, GINS4, MAPKAPK5, MLLT10, AC010154.2, GADL1, MCM3, PABPC1P5, ORC6, SEPTIN2P1, RP11-236F9.2, FAM133DP, ZBTB5, CTD-2269E23.3, RP1-101K10.4, EIF3L, PTGFRN, PRR3, ZSCAN12,
SNRPG, SRSF12, PLK1, TMEM255B, APEX1, AL357140.1, FEZF2, SIGLEC10, ROMO1, RP11-1166P10.6, TRIM64B, GLI3, FBXO22, NDUFB4P8, NUBPL, MPC1L, ALG11, GPN3P1, SLC25A5, SLAMF6, RBM4B, DRG2, ZNF839, KRT18P37, RP3-509I19.6,
RDH16, AC083822.2, DDX52, DLEU1, SNTB2, SLC30A2, ILF2, RBM28, KRTAP5-10, TCERG1, OLA1P3, OST4, DPRXP2, RBMX2, TICRR, RP11-78H18.2, RP11-121C6.4, OR4V1P, RHEX, TGIF1, ZNF738, AC012066.1, CCDC167, ZNF880, RPS20P5,
PAICSP6, ZNF826P, PHC1P1, STARP1, AC008072.1, BCCIP, XPO5, MTRFR, HDAC1P2, AC018638.1, RP3-481A17.1, RPL21P9, ATP5MGP3, HAUS2, RP11-307A17.2, FEN1, OCM2, VN1R1, TMSB15A, XKRYP6, STAG3L3, C12orf43, SRSF10, OR51I2, SMC2,
TMEM106C, SLC6A16, FANCA, AC018804.6, CHIT1, SOX12, NUP62, USP3, KIF4A, ATG10, RP11-849H4.2, LYRM4, AKR1B15, RP11-472I20.5, EXOC3L2, RP11-147I3.1, NF1P11, ANKK1, THRAP3, CCDC174, PIAS1, TRIM73, RP4-682E18.1, TPK1, RP11-460G11.2,
TXLNA, IFNWP4, REDIC1, MCM7, MTND1P29, TSKU, AKR1A1, RP11-416K24.1, TOX3, LSM12, NBPF10, HSD17B2, CTPS1, SUPT20H, LGALS14, RASEF, RP1-76C18.1, RP11-758G22.2, PNN, PIH1D2, NANOGP4, TRMT10C, WDR62, ADH5, RP11-552E4.5,
ARGFXP2, TUBA1A, RP11-412B14.2, KIR3DX1, ZNF286A, RBM4, CDIN1, SPIB, RDH13, PPM1G, SH2D3A, CHCHD5, METTL17, HNRNPR, CTD-2022H16.1, LRRC42, AP000347.2, OLAH, TM4SF20, SSR2, GPR82, SMC1A, METTL22, KAT6A, MKI67,
PCDHB1, ZFP82, RP11-44F14.1, SAAL1, PRPF38A, TGIF2, NUDT15, HELLS, FGFBP3, TERB2, RP11-513D4.1, NLRP2, TCTN2, ZNHIT3, NANOG, CTD-2122P11.1, STXBP4, RNF216P1, LBR, RP11-229P13.2, TERF1, PCLAF, RPSAP21, PSMD4P1, NBPF14,
LRRC74B, RP11-483E23.4, CEP89, HMGB2, CASP2, OSTCP4, DNAJC24, RPSAP52, NDUFA12, AC016894.1, RAN, RP11-462B18.3, MRPL47, UBE2T, INSL6, SUZ12P1, RP11-10D7.5, RP11-480I12.9, ACTG1P11, ACTG1P2, RP11-449H3.3, CTB-50E14.5, RPLP0, COA8, CARS1,
MRPL51, DACH1, ZNF492, STAG3L2, WDR76, TIGD4, TNFAIP8, ZWINT, UHRF1, PBDC1, CBX5, SETDB1, PCNA, FANCD2OS, ERVK3-1, PIGF, BIRC5, KLRD1, APOBR, ADH4, RP11-41L14.1, DFFA, CCDC88C, CKS2, CMB9-22P13.1
